dehydrated hereditary stomatocytosis
Xenopus tropicalis, Alliance of Genome Resources disease annotations

A hemolytic anemia characterized by altered intracellular cation content and cellular dehydration of erythocytes resulting in increased mean corpuscular hemoglobin concentrations and altered cell shapes.

Identifier: DOID:0111575
Synonyms: desiccytosis gardos; DHS; hereditary desiccytosis; hereditary xerocytosis; xerocytosis gardos
Parent terms: is a congenital hemolytic anemia
Child terms with annotated genes: dehydrated hereditary stomatocytosis 1 (1); dehydrated hereditary stomatocytosis 2 (1)
Evidence codes: IEA electronic annotation

Associated genes (2):
- piezo2 (piezo-type mechanosensitive ion channel component 2): implicated via orthology, IEA based on PIEZO2 (Hsa), pezo-1 (Cel)
- piezo1 (piezo-type mechanosensitive ion channel component 1): implicated via orthology, IEA based on pezo-1 (Cel)

Further genes annotated to more specific terms (1):
- kcnn4 (potassium channel, calcium activated intermediate/small conductance subfamily N alpha, member 4)
